Organism: Rattus norvegicus
Source: Rat Genome Database disease ontology annotations
Evidence codes: ISO sequence orthology

Genes annotated directly (1):
- Six6 (SIX homeobox 6): ISO from CTD

Disease: Isolated Microphthalmia with Cataract 2
Identifier: DOID:9007101
Synonyms: MCOPCT2; microphthalmia and cataract 2; microphthalmia, cataract, and nystagmus
Parent terms: is a isolated microphthalmia; is a cataract; is a congenital nystagmus
